Organism: Caenorhabditis elegans
Source: Alliance of Genome Resources disease annotations
Evidence codes: IEA electronic annotation

Associated genes (1):
- vps-13A (Vacuolar protein sorting-associated protein 13): implicated via orthology, IEA based on VPS13 (Sce), VPS13C (Hsa)

Disease: Parkinson's disease 23
An early-onset Parkinson disease that has material basis in homozygous or compound heterozygous mutation in the VPS13C gene on chromosome 15q22.
Identifier: DOID:0060896
Synonyms: autosomal recessive early-onset Parkinson's disease 23; autosomal recessive early-onset Parkinson disease 23; PARK23; VPS13C-related condition
Parent terms: is a autosomal recessive disease; is a early-onset Parkinson's disease
